integrin alpha6-beta4 complex (GO:0034676)
Mus musculus, miEAA, GO Annotations indirect mature

microRNAs (1):
mmu-miR-19b-3p
